# PD083530

Organism: Homo sapiens
Source: Probes & Drugs

Targets (5):
- DFR1: biochemical pActivity 10.52
- HT1: biochemical pActivity 5.83
- DHFR (dihydrofolate reductase): biochemical pActivity 9.52
- LMGT2: biochemical pActivity 5.86
- SLC2A1 (solute carrier family 2 member 1): biochemical pActivity 5.69
